Organism: Danio rerio
Source: FishEnrichr library Phenotype GeneRIF Predicted zscore
Set type: genes predicted for the term from their co-expression with genes already linked to it

Genes (106):
acvr2ba, ahctf1, ahi1, ajuba, aldh1a2, aspm, aurka, axin1, brca2, caprin2, cdc25b, cdc6, cdh1, cdk2, cdkl1, cdt1, cep72, cetn4, cfap53, chd7, cnot8, ctcf, ctnna1, ctnnb2, daw1,
ddx39ab, dmrt1, dnaaf4, dnmt1, dock1, drc4, dtl, dvl2, ehd1b, elavl1a, elavl2, epb41l5, epcam, esco2, ezh2, fbl, fgfr1a, flii, foxj1a, fzd7b, gdf3, gsdf, gspt1l, hcfc1a, hells,
hmmr, ift56, irag2, jmjd6, kif11, kif17, lnx2b, mkks, mtrex, mylipa, nanog, ncapd2, ncaph, ninl, nucleolin, nus1, nusap1, ofd1, pak4, piwil1, plk1, plxnb2a.1, pnn, pou5f3, prmt6,
pwp2h, rac1a, racgap1, rad21a, rarab, rbmx, rbpja, ror2, rrm2, ruvbl1, ruvbl2, sall4, sass6, slc2a10, smad5, smarca4a, snu13b, sox11b, ssrp1a, st14a, sycp1, tbp, tdgf1, tjp3, tnpo2a,
top2a, ttk, uhrf1, unga, vangl2, znf574

Gene set: protein localization to centrosome
